# tricarboxylic acid transmembrane transporter activity

Organism: Arabidopsis thaliana
Source: Gene Ontology annotations
Aspect: molecular function
Evidence codes: IDA direct assay

Enables the transfer of tricarboxylic acids from one side of a membrane to the other. Tricarboxylic acid are organic acids with three COOH groups.

Genes annotated directly (1):
- AT5G19760 (Mitochondrial substrate carrier family protein): enables, IDA PMID:11978797

Further genes annotated to more specific terms (2):
AT1G51340 FRD3

Identifier: GO:0015142
Parent terms: is a carboxylic acid transmembrane transporter activity
Child terms with annotated genes: citrate transmembrane transporter activity (2)
